# Osteoclast

Organism: Mus musculus
Source: miEAA, miRPathDB WikiPathways mature

microRNAs (3):
mmu-miR-3104-5p, mmu-miR-695, mmu-miR-705
